Transcription factor: GABPA (GA binding protein transcription factor subunit alpha)
Species: Homo sapiens
Database: ChEA3 tissue library, retina
Content: genes co-expressed with the factor in samples of this tissue

Co-expressed genes (300):
LTN1, C21orf91, ZNF260, ZNF550, MORC3, RAB28P5, PAXBP1, LRCH2, ZNF146, FMR1, OFD1, BRWD3, ZNF175, HMGN1, LL22NC03-80A10.6, CRKL, ATRX, RBM39, TTC3, SPIN4, PAFAH1B1, ZNF180, CRNKL1, POLR3F, RBMX,
ZNF417, SON, CGGBP1, SS18L1, CCP110, SPIN3, ZNF112, ZNF841, PHF6, ZNF404, SCML2, ZNF461, VN1R108P, ZBTB33, RAB11A, MMD, KDM6A, SMIM17, DDX5, RP11-242D8.2, VN1R83P, POLI, TSLIG3B, ESF1, SRSF6,
ZNF565, CCNI, CCDC117, RBM41, ZMAT1, HNRNPA3, RP11-835E18.4, ZIC3, THOC2, SCML2P2, WSB1, DDX17, VBP1, CBX1, TAF9B, IREB2, DPY19L3, CRYZL1, HMGXB4, RAB11FIP1P1, ZNF781, ZNF770, TOP1, ZNF711, ZNF627,
SCML1, CH17-258A22.4, ZNF606, ZNF24, ZNF443, CARD8, ZNF211, GTF2A1, MID1, ZFP1, IGLV5-52, EIF4G2, ZNF134, ARMCX1, RPL21P3, ST13, VEZF1, ZNF491, RBBP6, MOSMO, GPRASP3, EIF1AX, ZNF776, ZNF738, PCNP,
NUDT11, HTATSF1, HNRNPA2B1, ADNP, ZIK1, ZNF664, RAD21, ZNF846, RAB2A, RP11-266L9.6, IKZF5, SCARB2, ZNF737, LUC7L3, ARPP19, ZNF137P, ZNF507, YPEL1, HNRNPH3, GOLGA6L9, ZNF700, DLG3, NRIP1, MBTD1, MSL1,
RP11-258C19.4, FAM199X, TIAL1, TRAPPC13P1, SRSF11, NPEPPS, SH3GLB1, UBE2D1, COIL, SMARCE1, SLC25A36, VN1R107P, NUDT21, RPL23AP81, SKA2, ZNF45, UBE2K, AZIN1, ZNF763, MYEF2, PTPN21, ZRANB2, DDX42, LMAN1, FEM1B,
ZCCHC18, ZNF823, MIS12, AC006486.9, RADX, NHS, HNRNPD, RYBP, ZNF154, ZNF160, ZNF227, ZNF285BP, MAGOH2P, RNF138, KIAA0753, ZNF304, AC084219.2, TNKS2, TCEAL7, RP11-115N12.1, TMSB4XP6, EWSR1, LIPI, HNRNPK, PHF10,
MICU2, UBA2, MMGT1, ZC3H7A, SMAD4, PRKAR1A, ZNF708, ZNF551, ARMCX3, LSM14A, DCAF7, PCMTD2, ZNF337, SUZ12, ZNF136, ZBTB14, ZMYND11, SIRT1, SPAG9, MAPK1, UPF3B, MED4, AC006449.1, AC006449.2, UBXN7,
SEPTIN7, OGT, BNIP3P9, RBBP9, RANP4, MINDY2, GTF2IP4, CLDND1, ZNF582, BMI1, MORF4L1, ZNF749, PRPF38B, FAM217B, PCDH19, YWHAE, C19orf18, RHOT1, ZNF253, C6orf62, ZSCAN29, HDX, SPIN1, AC074141.3, ZC2HC1A,
TCP11X2, ZNF254, MSI2, TMX3, CNOT6, UBXN4, EIF4A2, ZNF350, MAGEA8, GABPB1, HNRNPUL2, INSM1, H2BW2, USP16, ZNF833P, ZNF280C, BRD1, LRRC37B, STAG2, TCAF1, NONO, RSPH14, DDX3X, CTPS2, ZNF586,
NPIPA7, CTC-325H20.7, TMEM170A, RP5-981L23.2, RBM25, RRAGB, ZFP30, VAPA, RBPJ, DYRK1A, CD24, RNF11, PAK3, DYNC1LI2, INTS6L, RP4-669P10.19, PAPOLA, TARDBP, CTDSPL2, RNMT, HSPA13, VN1R1, AC008746.5, MAP2K4, PAK5,
CTD-2542C24.3, ZNF23, RP11-255H23.2, YWHAQ, ZNF528, MTMR1, CTC-360J11.4, YWHAZ, MTCYBP21, CECR2, ARL2-SNX15, DYNC1I2, SAFB, TMLHE, CTD-3018O17.5, SLTM, TAOK1, SUGP2, HNRNPDL, RBL2, RIOK3, SREK1IP1, PIAS1, AC006116.22, ZNF577
